GO term: [methionine synthase] reductase (NADPH) activity
Species: Sus scrofa
Database: Gene Ontology annotations
Description: Catalysis of the reaction: [methionine synthase]-cob(II)alamin + NADPH + H+ + S-adenosyl methionine = [methionine synthase]-methylcob(I)alamin + S-adenosylhomocysteine + NADP+.
Identifier: GO:0030586
Synonyms: [methionine synthase]-cobalamin methyltransferase (cob(II)alamin reducing) activity
Parent terms: is a oxidoreductase activity, acting on metal ions, NAD or NADP as acceptor
Aspect: molecular function
Evidence codes: IBA biological aspect of ancestor; IEA electronic annotation

Genes annotated directly (1):
- MTRR (5-methyltetrahydrofolate-homocysteine methyltransferase reductase): enables, IEA; IBA
